RPL37A
Homo sapiens, Enrichr library huMAP

Set type: proteins that physically interact with the named protein or belong to its complex
Resource: http://proteincomplexes.org/

Genes (82):
- ATP5F1A (ATP synthase F1 subunit alpha)
- EBNA1BP2 (EBNA1 binding protein 2)
- EEF1A1 (eukaryotic translation elongation factor 1 alpha 1)
- EEF1G (eukaryotic translation elongation factor 1 gamma)
- EEF2 (eukaryotic translation elongation factor 2)
- EIF2S1 (eukaryotic translation initiation factor 2 subunit alpha)
- FAU (FAU ubiquitin like and ribosomal protein S30 fusion)
- FBL (fibrillarin rRNA 2'-O-methyltransferase)
- G3BP1 (G3BP stress granule assembly factor 1)
- H1-3 (H1.3 linker histone, cluster member)
- H1-4 (H1.4 linker histone, cluster member)
- H1-5 (H1.5 linker histone, cluster member)
- HADHA (hydroxyacyl-CoA dehydrogenase trifunctional multienzyme complex subunit alpha)
- HNRNPU (heterogeneous nuclear ribonucleoprotein U)
- HSP90AB1 (heat shock protein 90 alpha family class B member 1)
- IGF2BP1 (insulin like growth factor 2 mRNA binding protein 1)
- MTHFD1 (methylenetetrahydrofolate dehydrogenase, cyclohydrolase and formyltetrahydrofolate synthetase 1)
- MYH7B (myosin heavy chain 7B)
- NAP1L1 (nucleosome assembly protein 1 like 1)
- NOP58 (NOP58 ribonucleoprotein)
- NPM1 (nucleophosmin 1)
- PABPC1 (poly(A) binding protein cytoplasmic 1)
- PES1 (pescadillo ribosomal biogenesis factor 1)
- RACK1 (receptor for activated C kinase 1)
- RBM34 (RNA binding motif protein 34)
- RPF2 (ribosome production factor 2 homolog)
- RPL10 (ribosomal protein L10)
- RPL10A (ribosomal protein L10a)
- RPL11 (ribosomal protein L11)
- RPL12 (ribosomal protein L12)
- RPL13 (ribosomal protein L13)
- RPL14 (ribosomal protein L14)
- RPL15 (ribosomal protein L15)
- RPL18 (ribosomal protein L18)
- RPL21 (ribosomal protein L21)
- RPL22 (ribosomal protein L22)
- RPL23 (ribosomal protein L23)
- RPL23A (ribosomal protein L23a)
- RPL24 (ribosomal protein L24)
- RPL26 (ribosomal protein L26)
- RPL27 (ribosomal protein L27)
- RPL27A (ribosomal protein L27a)
- RPL3 (ribosomal protein L3)
- RPL30 (ribosomal protein L30)
- RPL31 (ribosomal protein L31)
- RPL34 (ribosomal protein L34)
- RPL35 (ribosomal protein L35)
- RPL36 (ribosomal protein L36)
- RPL37 (ribosomal protein L37)
- RPL39 (ribosomal protein L39)
- RPL3L (ribosomal protein L3 like)
- RPL6 (ribosomal protein L6)
- RPL7 (ribosomal protein L7)
- RPL7A (ribosomal protein L7a)
- RPL9 (ribosomal protein L9)
- RPLP0 (ribosomal protein lateral stalk subunit P0)
- RPLP2 (ribosomal protein lateral stalk subunit P2)
- RPS11 (ribosomal protein S11)
- RPS12 (ribosomal protein S12)
- RPS13 (ribosomal protein S13)
- RPS14 (ribosomal protein S14)
- RPS15 (ribosomal protein S15)
- RPS15A (ribosomal protein S15a)
- RPS19 (ribosomal protein S19)
- RPS20 (ribosomal protein S20)
- RPS23 (ribosomal protein S23)
- RPS25 (ribosomal protein S25)
- RPS27A (ribosomal protein S27a)
- RPS3 (ribosomal protein S3)
- RPS3A (ribosomal protein S3A)
- RPS4X (ribosomal protein S4 X-linked)
- RPS5 (ribosomal protein S5)
- RPS7 (ribosomal protein S7)
- RPS8 (ribosomal protein S8)
- RPS9 (ribosomal protein S9)
- RPSA (ribosomal protein SA)
- SLC25A5 (solute carrier family 25 member 5)
- SLC25A6 (solute carrier family 25 member 6)
- SRP14 (signal recognition particle 14)
- SRPK1 (SRSF protein kinase 1)
- TUFM (Tu translation elongation factor, mitochondrial)
- YBX1 (Y-box binding protein 1)
